Gene list: pyridoxal phosphate binding
Species: Homo sapiens
Database: Harmonizome dataset GO Molecular Function Annotations 2015
Description: Interacting selectively and non-covalently with pyridoxal 5' phosphate, 3-hydroxy-5-(hydroxymethyl)-2-methyl4-pyridine carboxaldehyde 5' phosphate, the biologically active form of vitamin B6. (Gene Ontology, GO_0030170)
Link: http://amigo.geneontology.org/amigo/term/GO:0030170
Set type: molecular function

Genes (53):
AADAT, ABAT, ACCS, ACCSL, AGXT, AGXT2, ALAS1, ALAS2, ALB, CSAD, CTH, DDC, ETNPPL, GAD1, GAD2, GADL1, GCAT, GLDC, GOT1, GOT1L1, GOT2, GPT, GPT2, HDC, KYAT1,
KYAT3, KYNU, MOCOS, MTARC1, MTARC2, NFS1, OAT, PDXK, PHYKPL, PLPBP, PSAT1, PYGB, PYGL, PYGM, SCLY, SDS, SDSL, SEPSECS, SGPL1, SHMT1, SHMT2, SPTLC1, SPTLC2, SPTLC3, SRR,
TAT, THNSL1, THNSL2
